# oxidoreductase activity, acting on paired donors, with oxidation of a pair of donors resulting in the reduction of molecular oxygen to two molecules of water

Organism: Bos taurus
Source: Gene Ontology annotations
Aspect: molecular function
Evidence codes: IBA biological aspect of ancestor; IEA electronic annotation

Catalysis of an oxidation-reduction (redox) reaction in which hydrogen or electrons are transferred from each of two donors, and molecular oxygen is reduced to two molecules of water.

Genes annotated directly (2):
- SCD5 (stearoyl-CoA desaturase 5): enables, IEA
- SCD (stearoyl-CoA desaturase): enables, IEA

Genes annotated directly: enables, IBA (4):
A0A3Q1NDB1, FADS2, FADS3, FADS6

Further genes annotated to more specific terms (3):
- DEGS1 (delta 4-desaturase, sphingolipid 1)
- DEGS2 (delta 4-desaturase, sphingolipid 2)
- PEDS1 (plasmanylethanolamine desaturase 1)

Identifier: GO:0016717
Parent terms: is a oxidoreductase activity, acting on paired donors, with incorporation or reduction of molecular oxygen
Child terms with annotated genes: acyl-CoA desaturase activity (3); sphingolipid delta-4 desaturase activity (2); plasmanylethanolamine desaturase activity (1)
